Gene set: 20436685-ST5-1
Species: Homo sapiens
Database: Harmonizome dataset GeneSigDB Published Gene Signatures
Study: PMID:20436685
Link: http://genesigdb.org/genesigdb/signaturedetail.jsp?signatureId=20436685-ST5-1
Set type: PubMedID
Association: gene-PubMedID associations by PubMedID of publication reporting gene signature
Measurement: association by data aggregation

Genes (377):
ABHD11, ABI1, ACAN, ACVR2B, ADAM28, ADGRG1, AGK, AGO2, AK2, AKAP8, AKR1C3, ALAS1, ALG13, ALG6, AMBRA1, AMT, ANK3, ANKRA2, ANP32A, ANXA11, APLP2, AQP3, ARFGEF2, ARHGAP19, ARHGAP8,
ARID4B, ARPC2, ASPM, ASRGL1, ASTN2, ATP2C1, ATP6V0E2, ATXN3, ATXN7L3B, AUTS2, BANK1, BAZ2A, BCAS3, BCKDHB, BCL11A, BCL2L1, BCL2L13, BICD1, BID, BIN1, BIRC5, BLOC1S1, BTG3, BUB3, C11ORF48,
C14orf132, C2CD2, C3orf36, C5orf22, CA12, CAMSAP2, CBLL1, CCNE1, CCP110, CCT3, CD44, CDC14B, CDC42BPA, CDK7, CDS1, CELF1, CELSR1, CELSR2, CEP350, CEP57, CES3, CFHR4, CISD1, CLASP2, CLDN4,
CLMN, COA1, COPS3, CP, CPD, CPSF6, CREBBP, CRLF3, CRYBG1, CRYZL1, CTC-338M12.4, CUEDC2, DBI, DDX19A, DDX31, DDX52, DDX54, DENND2D, DENND4B, DEPTOR, DFFB, DGCR8, DHCR24, DLEU1, DLG1,
DNAJC6, DOK1, DOK5, DSP, DUS4L, DYNC2I1, EHF, EIF2AK1, EIF4EBP2, ELF3, EPCAM, EPS8L2, ERBB4, ESR1, EZH2, FAM107A, FAM111A, FAM171A1, FARP1, FBXO38, FER, FKBP15, FKBP1A, FOLR1, FOXJ3,
FUT8, GALNT1, GALNT12, GAPDH, GARRE1, GFPT1, GGA2, GPR183, GRSF1, GSE1, GTPBP3, GTPBP6, HADH, HDHD5, HEATR3, HIF1AN, HIVEP2, HJURP, HLA-DMB, HLX, HMGA2, HPS6, HSP90AA1, HTATIP2, IDS,
IFT74, IFT81, INHBB, INSIG1, INTS6, IPO4, IPO9, IRF6, ISCA1, KCNMA1, KCNN4, KCTD14, KPNB1, KRAS, LAMB2, LAMC1, LAMC2, LANCL2, LARP6, LCN2, LMTK1, LRBA, LRIG1, LRRC8B, LSG1,
LSM12, LSM4, LYPD1, MACROH2A1, MAK, MAP2K1, MAP6D1, MAP7, MAPK1, MAPK9, MCCC2, MCM3, MCM5, MCMBP, MDM2, MECOM, MED14, MED25, MED9, MEIS1, METTL5, MFAP5, MFHAS1, MGAT3, MLF1,
MMP7, MNS1, MRNIP, MRPS16, MSRA, MTERF1, MTF2, MTHFSD, MTMR3, MTMR4, MYB, MYO5C, NASP, NAV2, NBAS, NBR2, NCK2, NCOA3, NCOA6, NIP7, NKTR, NPEPPS, NUP205, NUP37, OGDHL,
OGT, ORAI3, OTUB1, PAIP1, PAK2, PALM2AKAP2, PBK, PCID2, PCNT, PDCD6, PEA15, PELI2, PEX7, PGGHG, PHC3, PKN1, PKNOX1, PKP4, PLAA, PMVK, PNPLA4, POF1B, POLR3F, PPFIBP2, PPIF,
PRC1, PRKX, PRPF19, PRPF40A, PRPF6, PRPS1, PSMB10, PSPC1, PTPN4, PUM1, RACGAP1, RAG2, RAP2B, RARS1, RBBP6, RBM10, REPIN1, RETREG2, RHOG, RIBC2, RMC1, RMI1, RNF43, RPA2, RPF1,
RPGR, RPS20, RRS1, S100A13, S100A14, SCGB1D2, SCNM1, SEC23B, SETD2, SGCB, SGPL1, SHQ1, SIDT1, SLC25A13, SLC31A1, SLC33A1, SLC35F2, SLC60A2, SLC7A1, SMARCA4, SMS, SNAPC1, SORD, SORL1, SORT1,
SOX9, SP110, SPA17, SPHK2, SPON1, SRGAP3, SRPK1, SSRP1, ST3GAL6, ST6GALNAC2, STUM, SYK, SYNRG, TARDBP, TBC1D30, TBCC, TBCD, TCF3, TECPR2, TFDP2, THADA, THEM6, THEMIS2, TMCO6, TMPRSS3,
TNFRSF1B, TOP2A, TOR1A, TPP2, TPST2, TRAPPC12, TRIM13, TRMT1, TSTD2, TTC28, TTC4, TTLL5, TUBBP5, TUT4, TYK2, TYMS, UBAP1, UBE2B, UCP2, UGT2B28, UNC45A, UNC5B, UQCRC1, URB1, USP14,
USP46, USP48, VCP, VDAC1, VEGFA, WAPL, WDR13, WDR47, WFDC2, YEATS4, YME1L1, ZBED2, ZBED5, ZBED8, ZFTRAF1, ZMYM1, ZMYM4, ZMYND8, ZNF136, ZNF148, ZNF267, ZNF277, ZNF350, ZNF354A, ZNF443,
ZNF573, ZNHIT6
